PPP1R36 (Homo sapiens): relations recorded in curated interaction databases

PPP1R36 interacts with PDS5B (IntAct/BioGRID) [PMID 30021884]; PPP1CA (IntAct/BioGRID) [PMID 19389623].